Organism: Rattus norvegicus
Source: Alliance of Genome Resources disease annotations
Evidence codes: IEA electronic annotation

Associated genes (1):
- Ldb3 (LIM domain binding 3): implicated via orthology, IEA based on LDB3 (Hsa), Ldb3 (Mmu)

Disease: dilated cardiomyopathy 1C
A dilated cardiomyopathy that has material basis in mutation in the LDB3 gene on chromosome 10q23.2.
Identifier: DOID:0110423
Synonyms: CMD1C; CMDC1; dilated cardiomyopathy 1C with or without left ventricular noncompaction
Parent terms: is a autosomal dominant disease; is a dilated cardiomyopathy
